# negative regulation of interleukin-6-mediated signaling pathway (GO:0070104)

Organism: Rattus norvegicus
Source: miEAA, GO Annotations indirect mature

microRNAs (1):
rno-miR-17-5p
